# GOMF_PORE_FORMING_ACTIVITY

Organism: Mus musculus
Source: MSigDB 2026.2.Mm, GO molecular function

pore-forming activity

Members (26):
AY761185, Defa17, Defa2, Defa20, Defa21, Defa22, Defa23, Defa24, Defa25, Defa26, Defa28, Defa29, Defa3, Defa30, Defa31, Defa34, Defa35, Defa38, Defa39, Defa40, Defa41, Defa5, Mmd, Mmd2, Mpeg1,
Prf1

Exact source: GO:0140911
